Transcription factor: Sfmbt (Scm-related gene containing four mbt domains)
Species: Drosophila melanogaster
Database: TransmiR v3, ChIP-seq

Level 1: binding at a predicted promoter (138):
dme-bantam dme-let-7 dme-mir-10 dme-mir-100 dme-mir-1000 dme-mir-1001 dme-mir-1003 dme-mir-1005 dme-mir-1006 dme-mir-1007 dme-mir-1009 dme-mir-1010 dme-mir-1012 dme-mir-1013 dme-mir-1015 dme-mir-1016 dme-mir-10404 dme-mir-11 dme-mir-11182 dme-mir-124 dme-mir-125 dme-mir-13b-2 dme-mir-190 dme-mir-2279 dme-mir-2282
dme-mir-2283 dme-mir-2489 dme-mir-2492 dme-mir-2493 dme-mir-2496 dme-mir-2498 dme-mir-2500 dme-mir-2535b dme-mir-275 dme-mir-276a dme-mir-277 dme-mir-278 dme-mir-281-1 dme-mir-281-2 dme-mir-282 dme-mir-284 dme-mir-287 dme-mir-2a-1 dme-mir-2a-2 dme-mir-2b-1 dme-mir-2b-2 dme-mir-303 dme-mir-305 dme-mir-306 dme-mir-307a
dme-mir-308 dme-mir-310 dme-mir-311 dme-mir-312 dme-mir-313 dme-mir-315 dme-mir-317 dme-mir-318 dme-mir-33 dme-mir-34 dme-mir-3641 dme-mir-3643 dme-mir-3644 dme-mir-375 dme-mir-4910 dme-mir-4913 dme-mir-4914 dme-mir-4915 dme-mir-4918 dme-mir-4940 dme-mir-4941 dme-mir-4942 dme-mir-4943 dme-mir-4944 dme-mir-4946
dme-mir-4948 dme-mir-4949 dme-mir-4951 dme-mir-4953 dme-mir-4954 dme-mir-4956 dme-mir-4957 dme-mir-4960 dme-mir-4961 dme-mir-4962 dme-mir-4967 dme-mir-4968 dme-mir-4969 dme-mir-4971 dme-mir-4972 dme-mir-4974 dme-mir-4975 dme-mir-4977 dme-mir-4978 dme-mir-4980 dme-mir-4981 dme-mir-4984 dme-mir-4985 dme-mir-4987 dme-mir-7
dme-mir-79 dme-mir-8 dme-mir-92a dme-mir-92b dme-mir-9369 dme-mir-9371 dme-mir-9372 dme-mir-9373 dme-mir-9374 dme-mir-9375 dme-mir-9377 dme-mir-9379 dme-mir-9380 dme-mir-9382 dme-mir-9383 dme-mir-9384 dme-mir-965 dme-mir-966 dme-mir-967 dme-mir-970 dme-mir-972 dme-mir-973 dme-mir-974 dme-mir-980 dme-mir-982
dme-mir-987 dme-mir-988 dme-mir-991 dme-mir-992 dme-mir-993 dme-mir-994 dme-mir-995 dme-mir-998 dme-mir-999 dme-mir-9b dme-mir-9c dme-mir-iab-4 dme-mir-iab-8
